Organism: Homo sapiens
Source: Rat Genome Database disease ontology annotations
Evidence codes: EXP inferred from experiment; IAGP association of genotype and phenotype

Genes annotated directly (6):
- COL2A1 (collagen type II alpha 1 chain): EXP from CTD PMID:25194622
- HLA-B (major histocompatibility complex, class I, B): EXP from CTD PMID:12648975 | susceptibility, IAGP PMID:12889998
- MRTFB (myocardin related transcription factor B): IAGP from ClinVar PMID:25741868
- POMC (proopiomelanocortin): EXP from CTD PMID:8035395
- PSTPIP1 (proline-serine-threonine phosphatase interacting protein 1): IAGP from ClinVar PMID:28492532
- TNFRSF13B (TNF receptor superfamily member 13B): IAGP from ClinVar PMID:16007086

Further genes annotated to more specific terms (3):
- HNF1B (HNF1 homeobox B)
- NOD2 (nucleotide binding oligomerization domain containing 2)
- PRG4 (proteoglycan 4)

Disease: synovitis
A connective tissue disease that results in inflammation located in synovial membrane that lines a synovial joint which causes pain and swelling.
Identifier: DOID:2703
Synonyms: synovial hypertrophies; Synovial Hypertrophy; Synovial Thickening; synovitides
Parent terms: is a arthropathy; is a connective tissue disease
Child terms with annotated genes: Blau syndrome (1); camptodactyly-arthropathy-coxa vara-pericarditis syndrome (1); tenosynovial giant cell tumor (1)
